Set: PMC10363146-41598 2023 38681 MOESM1 ESM.pdf-322-JUNB JUNB
Species: Homo sapiens
Database: Enrichr library Rummagene transcription factors
Study: PMC10363146
Set type: gene sets mined from supplementary tables of open-access papers
Resource: https://rummagene.com/

Genes (32):
NRAS, HNRNPU, CHSY1, ZEB2, PELI1, CXCL1, TNFRSF10A, EGLN3, BTN2A2, CD93, WTAP, BTN2A1, SLC25A43, STEAP4, GEMIN4, CXCL2, SH3BP5, CXCL3, TNFRSF10D, B3GNT5, BTN2A3P, DAB2, HDX, TNFRSF10C, JMJD6,
PEAR1, ADAM17, ENPEP, SRF, SHROOM4, BCL9L, TNFRSF10B
